# ZNF805 (zinc finger protein 805)

Organism: Homo sapiens
Source: ChEA3 tissue library, cervix
Content: genes co-expressed with the factor in samples of this tissue

Co-expressed genes (300):
PA2G4P4, MTERF1, RP11-33B1.1, HAPSTR1, CIBAR1, IQCH, ZNF586, RPL23AP64, RP5-1021I20.4, RP11-317B17.4, MRPL46, RP11-43F13.1, HSPA14, ZNF23, BP-21264C1.1, ERVK3-1, RP11-504P24.3, MTRF1L, RP11-113D6.10, ANKRD18CP, ZNF571, NUDT3, BMS1P4, ZNF322, TAOK1,
CTC-527H23.1, BP-2189O9.2, ZNF717, PARG, GUCY1A2, KLRA1P, RP11-159D12.5, STX17, HNRNPA1P68, DNAJC9, IFT70A, FPGT-TNNI3K, KCNIP4, ZNF460, GRPEL2, PARGP1, AL135791.1, ANKRD18EP, SBF2, RP11-145E5.5, SLC5A1, POLR1HASP, NBPF5P, DFFBP1, TMED6,
AC010642.2, SUGT1P2, BMS1P2, AC092573.2, BDNF, RP11-27I1.4, OSTN, SEPTIN7P6, DYRK2, LCORL, FAM135B, VMA12, IL9R, TTBK2, GAN, GOLGA2P11, SEPTIN14P19, TUNAR, ZC3H6, ATXN7L3B, SEC22B, LRRC37BP1, ANKRD20A3P, SETMAR, CSNK1G1,
GLUD1P3, IFT70B, RAB11FIP2, SEMA4G, SUGT1, RPSAP16, OGFRL1, RP3-472M2.2, ZNF101P2, RP11-419C5.2, EMG1, PCBP2P1, RP11-124L9.6, CASP8AP2, ZNF337, SCN9A, ZNF19, CH17-472G23.2, FBXL22, RP11-611O2.3, AGAP5, MYOT, SPDYE1, TPTEP1, HCG27,
SLC25A51, WRN, BMS1, ZNF845, HLA-L, ZC3H10, LRRC37A6P, RP11-160C18.2, ZNF564, TPTE2P6, ZBTB32, MRPS31P4, RXYLT1, ZNF518A, MKRN3, ATP6AP1L, XX-FW81066F1.2, RAB40A, CLEC19A, IFT38, ALG10, CFTR, SLC25A24P1, H3C6, HEATR4,
LRRC37A16P, FBXL13, RP1-152L7.5, AKTIP, UBXN8, XX-CR54.1, SPDYE5, CCDC150P1, GNRHR, NKAPP1, DASS-23B5.1, PLGLB1, RIC1, FAM91A1, HERC2P4, CIDEC, SYNJ2BP, TMEM260, HMBOX1, AC009120.3, BPHL, TSTD3P, LINC00680, GPR158, ANKRD20A17P,
MFAP3L, WASHC2EP, ENDOU, CCDC180, LRRC7, TACR2, SLURP1, ARK2N, FAM231D, NBPF1, RP11-1023L17.1, FAM25G, ACKR5, CYP4A11, CTB-20D2.1, SUGT1P1, NBPF3, RP11-100G15.12, ZNF773, CECR7, TTC6, PTPRB, ZNF512, RPL23AP2, VSTM2A,
ARHGAP42, RAB28P5, SMIM8, GRM5, OR7E47P, ZNF57, RP11-645C24.4, ANKRD6, FAM227B, SLC35F4, CFAP70, RP3-449O17.1, RP11-6B6.3, RBBP4P2, RP11-84A14.6, RP11-495P10.10, TFF3, CSNK1A1P1, PEX1, METTL15, AC007326.1, STRIP1, ZNF529, RP1, LRRC37A15P,
C1QTNF9, RP11-848P1.9, TET1, SCG3, KCNJ10, AGAP10P, GS1-124K5.8, PRIM2, FDPSP7, AC097374.2, RP4-533D7.3, IGFL4, BBOF1, SCAMP1, FRG1HP, TEX21P, FAR2P2, ABO, RP11-407P15.1, PDXDC2P, SDHAP1, UBE2Q2P2, SLC9C2, PLGLB2, CLRN1,
RPS21P4, GUSBP2, RAB6C-AS1, OR5BK1P, RP11-241F15.7, CYP2C9, SMIM2, SRP54-AS1, HNRNPA1P76, SMURF2P1, OR2C3, UBE2L2, RFX4, TTC23, FAM91A3P, BLID, ADAM20, MBLAC1, AKAP17BP, RP11-467J12.4, SLC35A3, SPDYE15, ZNF417, THTPA, ITPRIPL2,
DENND6A, AP4B1, ENO4, CASQ2, RFPL1, SLC71A3P, PZP2P, OSGEPL1, OVOS2P, FXYD2, HMCN2, RP11-23J9.7, C6orf47, CCDC196, ZNF550, FMO2, TMC3, RHEX, ADO, PUS7L, AC010547.9, KCNJ13, RP1-283E3.4, MTTP, ADRB3,
FGF14, FUT4, CTC-250P20.2, RP11-454P7.3, NBPF12, RP11-77K12.5, MRPS6P2, SYT16, GTF2IP7, GUSBP9, RP5-849H19.2, TCL1B, GOLGA7B, ZNF280D, RP11-353N4.5, WEE2, KLHL42, BEND3P1, ULK4P2, NRXN1, DUXAP8, RP11-98L12.2, CPT2, AC004381.8, SPAAR
